# paks

Organism: Homo sapiens
Source: Harmonizome dataset GeneRIF Biological Term Annotations
Set type: biological term
Association: gene-biological term associations from literature-supported statements describing functions of genes
Measurement: association by literature curation

Genes (7):
- CTNND1 (catenin delta 1)
- PAK1 (p21 (RAC1) activated kinase 1)
- RAC1 (Rac family small GTPase 1)
- MAPK4 (mitogen-activated protein kinase 4)
- PAK4 (p21 (RAC1) activated kinase 4)
- PAK5 (p21 (RAC1) activated kinase 5)
- MAPKAPK5 (MAPK activated protein kinase 5)
